NIROGACESTAT
Homo sapiens, DGIdb

Targets (14):
- NOTCH3 (notch receptor 3): other/unknown; MyCancerGenome
- APC (APC regulator of Wnt signaling pathway): JAX-CKB, PharmGKB
- NOTCH2 (notch receptor 2): other/unknown; MyCancerGenome
- PSEN2 (presenilin 2): inhibitor; ChEMBL
- NCSTN (nicastrin): inhibitor; ChEMBL
- GLUL (glutamate-ammonia ligase): TTD
- PSENEN (presenilin enhancer, gamma-secretase subunit): inhibitor; ChEMBL
- APH1A (aph-1A gamma-secretase subunit): inhibitor; ChEMBL
- APP (amyloid beta precursor protein): TTD
- NOTCH1 (notch receptor 1): other/unknown; CGI, CIViC, MyCancerGenome
- PSEN1 (presenilin 1): inhibitor; ChEMBL
- NOTCH4 (notch receptor 4): other/unknown; MyCancerGenome
- CTNNB1 (catenin beta 1): PharmGKB
- APH1B (aph-1B gamma-secretase subunit): inhibitor; ChEMBL
